Organism: Pseudomonas syringae pv. tomato DC3000
Source: iModulonDB, dataset modulome
Method: independent component analysis of an RNA expression compendium
Expression variance explained: 0.29%

Member genes:
- PSPTO_RS01215: DUF1534 domain-containing protein
- PSPTO_RS01305: DUF1534 domain-containing protein
- PSPTO_RS02630: transposase [Replication, recombination and repair]
- PSPTO_0680: DUF3299 domain-containing protein [Cell wall/membrane/envelope biogenesis]
- PSPTO_0681: ABC transporter permease [Defense mechanisms]
- PSPTO_0682: ABC transporter ATP-binding protein [Defense mechanisms]
- PSPTO_0683: DUF2796 domain-containing protein [Inorganic ion transport and metabolism]
- PSPTO_1447: hypothetical protein [Function unknown]
- PSPTO_1824: DUF2790 domain-containing protein [Function unknown]
- PSPTO_RS11325: DUF1534 domain-containing protein
- PSPTO_RS12775: DUF4198 domain-containing protein [Inorganic ion transport and metabolism]
- PSPTO_2463: TonB-dependent siderophore receptor [Inorganic ion transport and metabolism]
- PSPTO_2578: GTP cyclohydrolase I FolE2 [Nucleotide transport and metabolism]
- PSPTO_2579: carbonate dehydratase [Function unknown]
- PSPTO_2580: DUF1624 domain-containing protein [Function unknown]
- glnT (PSPTO_RS13360): type III glutamate--ammonia ligase [Amino acid transport and metabolism]
- PSPTO_RS13620: hypothetical protein
- PSPTO_2633: ABC transporter ATP-binding protein [Inorganic ion transport and metabolism]
- PSPTO_2634: metal ABC transporter permease [Inorganic ion transport and metabolism]
- PSPTO_2635: metal ABC transporter substrate-binding protein [Inorganic ion transport and metabolism]
- PSPTO_RS15425: hypothetical protein [Cell wall/membrane/envelope biogenesis]
- PSPTO_RS18225: hypothetical protein
- PSPTO_RS21610: DUF1534 domain-containing protein
- aatJ (PSPTO_4171): glutamate/aspartate ABC transporter substrate-binding protein [Amino acid transport and metabolism]
- ddlA (PSPTO_4182): D-alanine--D-alanine ligase [Nucleotide transport and metabolism]
- rpmE-1 (PSPTO_4183): type B 50S ribosomal protein L31 [Translation, ribosomal structure and biogenesis]
- PSPTO_RS24375: IS5/IS1182 family transposase [Replication, recombination and repair]
- znuB (PSPTO_5265): zinc ABC transporter permease subunit ZnuB [Inorganic ion transport and metabolism]
- cadA-1 (PSPTO_5279): heavy metal translocating P-type ATPase [Inorganic ion transport and metabolism]
- PSPTO_5525: DUF1826 domain-containing protein [Function unknown]
- PSPTO_5526: GTP-binding protein [Function unknown]
- PSPTO_5527: hypothetical protein [Cell wall/membrane/envelope biogenesis]
- PSPTO_5560: TonB-dependent siderophore receptor [Inorganic ion transport and metabolism]
- PSPTO_5561: ABC transporter ATP-binding protein [Inorganic ion transport and metabolism]
- PSPTO_5562: ABC transporter substrate-binding protein [Inorganic ion transport and metabolism]
- PSPTO_5563: iron ABC transporter permease [Inorganic ion transport and metabolism]
- PSPTO_RS28925: lipid-A-disaccharide synthase N-terminal domain-containing protein [Function unknown]

iModulon: Zur iModulon
Regulator: PSPTO_5267
Function: Zinc transporters, cadA, rpme-1, iron transporters, and receptors
Category: Metal Uptake
Overlap with the known regulon: precision 22%, recall 73%
